tracheoesophageal septum formation
Rattus norvegicus, Gene Ontology annotations

The process that gives rise to the tracheoesophageal septum. This process pertains to the initial formation of a structure from unspecified parts.

Identifier: GO:1905327
Synonyms: esophagotracheal septum formation
Parent terms: is a anatomical structure formation involved in morphogenesis
Aspect: biological process
Evidence codes: ISO sequence orthology

Genes annotated directly (1):
- Shh (sonic hedgehog signaling molecule): acts upstream of or within, ISO
